# SFPQ

Organism: Homo sapiens
Source: miEAA, miRTarBase mature

microRNAs (22):
hsa-miR-193b-3p, hsa-miR-1297, hsa-miR-26b-5p, hsa-miR-4512, hsa-miR-10a-5p, hsa-miR-6895-5p, hsa-miR-615-3p, hsa-miR-218-5p, hsa-miR-92b-3p, hsa-miR-1296-5p, hsa-miR-331-3p, hsa-miR-4465, hsa-miR-498-5p, hsa-miR-5694, hsa-miR-7160-3p, hsa-miR-26a-5p, hsa-miR-29b-3p, hsa-miR-6508-3p, hsa-miR-5697, hsa-miR-141-3p, hsa-miR-1229-3p, hsa-miR-383-5p
